hereditary spastic paraplegia 51
Xenopus laevis, Alliance of Genome Resources disease annotations

A hereditary spastic paraplegia that has material basis in mutation in the AP4E1 gene on chromosome 15q21.

Identifier: DOID:0110803
Synonyms: autosomal dominant spastic paraplegia 51; CPSQ4; spastic quadriplegic cerebral palsy 4; SPG51
Parent terms: is a autosomal recessive disease; is a spastic quadriplegic cerebral palsy; is a hereditary spastic paraplegia
Evidence codes: IEA electronic annotation

Associated genes (1):
- ap4e1.S (adaptor related protein complex 4 subunit epsilon 1 S homeolog): implicated via orthology, IEA based on AP4E1 (Hsa)
